choline catabolic process
Drosophila melanogaster, Gene Ontology annotations

The chemical reactions and pathways resulting in the breakdown of choline (2-hydroxyethyltrimethylammonium), an amino alcohol that occurs widely in living organisms as a constituent of certain types of phospholipids and in the neurotransmitter acetylcholine.

Identifier: GO:0042426
Synonyms: choline breakdown; choline catabolism; choline degradation
Parent terms: is a choline metabolic process; is a biogenic amine catabolic process
Aspect: biological process
Evidence codes: IDA direct assay

Genes annotated directly (1):
- Ace (Acetylcholine esterase): involved in, IDA PMID:1611033
